Organism: Homo sapiens
Source: ChEA3 tissue library, pancreas
Content: genes co-expressed with the factor in samples of this tissue

Co-expressed genes (300):
WDFY3, SNX13, MTMR7, CSRNP3, EML5, ZBTB41, FAM135A, APC, RADX, ZFAND4, WNK3, RALGAPA1, DOP1A, EML6, NPAS3, RGPD6, TTBK2, UBR3, STXBP5, ZNF484, VPS13C, CAPN7, PHF3, DMXL1, TMEM178B,
SCN3A, USP45, ZZZ3, TMEM65, NHLRC2, ATF2, GRIK2, MKLN1, POLK, DMXL2, CLOCK, HCFC2, USP34, NLGN1, ZDHHC17, STAM2, ESRRG, TBC1D19, RUFY3, ZNF570, STXBP5L, MIER3, UNC79, ITPR1, ZNF420,
ZBTB33, MIGA1, DICER1, XRN1, RAB3B, PAK3, KCNB2, TTC21B, ETFDH, DENND4A, FLVCR1, ZNF407, ARFGEF3, ENPP1, SESN1, FNIP1, NYAP2, GALNT13, ZNF280B, LNPEP, RNF180, FAM169A, CACNB2, ARHGEF12, ICA1L,
TRIM23, AKAP11, ZDHHC21, VPS13A, FOXP2, TMOD2, PDE4D, DMGDH, ZMYM2, GRK3, PGR, ARHGAP5, NRXN1, PDK3, CHIC1, RCAN3, PRR14L, DENND4C, HS6ST3, BRAF, MYO5A, PTEN, FSD1L, TMEM170B, SKIC3,
ZFP3, TMEM33, LNPK, ZNF510, ZNF81, WDR7, SETX, FAM171B, SYT14, BTBD3, SCN8A, ZDBF2, SMAD5, HELZ, BIRC6, PEG3, ATP6V1A, CPEB3, FBXL4, ANKRD17, SLC7A2, PRKAR1A, GOLM2, EPB41L3, HTR1F,
TTC3, KATNAL1, FSTL5, NBEA, MYO3A, RAB3GAP2, LIG4, PLPPR4, PTAR1, SAR1B, CNTN1, FZD3, TMED8, KIF1B, ZNF624, RAB33B, ZNF254, PCDH17, PDS5B, TP53BP1, PDE3B, PJA2, MON2, A1CF, RAPGEF6,
SENP6, UBE2W, MAP3K15, NAP1L3, ELF2, METTL14, CEP44, ST18, SLC7A14, ENPP2, FRRS1L, NEXMIF, EYA3, CLASP2, GDAP2, GPATCH2L, ILDR2, SOX5, TRIM2, DYRK1A, DUSP19, KIF21A, GRIA3, NOL4, WDR47,
CACNA1D, SPAST, RAB3C, ZNF721, NALCN, KL, RAB30, AFTPH, FNDC3A, PCM1, AKAP6, FGF12, GRM8, HOOK1, PRKCE, JAKMIP2, ST8SIA3, VPS54, ZHX1, BLTP1, TNKS, MARCHF7, RANBP2, INPP5F, MAGI2,
LIN7C, TAOK1, RICTOR, SMAD4, RPS6KA3, KIF3A, UBN2, KLHL15, RELCH, ZBTB10, ZNF24, RP11-407N17.3, ADAM22, HERC1, ZNF451, TDRD6, SBNO1, PEX1, NAPB, ENAM, RAPGEF4, EPS15, HADHAP1, CLCC1, PPP2R1B,
PLXNC1, KDM4C, SEMA6D, ZNF483, ZYG11B, ARFGEF1, RGS22, PPP4R4, MAP3K2, RGPD8, NCAM1, ZNF141, PIK3C2A, CDS2, ZNF41, ASXL3, ZNF418, GPRASP3, ICE2, FBXL17, ABHD18, NR3C2, SLC22A15, TRPM7, GCH1,
EPM2AIP1, ELL2, KLHL8, LRBA, EPB41L5, LONRF2, ZNF678, EYS, LYSMD3, TRAPPC13, RFX6, MAP3K4, LCOR, SNAP91, WDR17, NBAS, CCNT1, GRIA2, C1QTNF3-AMACR, R3HCC1L, CTA-246H3.8, RAB21, ZNF33A, TENT5A, CCSER2,
KCNJ6, VLDLR, ETV1, PHC3, STXBP4, SNURF, ANKEF1, ZNF718, ZFYVE9, SLC4A10, PDIK1L, ZNF805, USP27X, AMMECR1LP1, DACH1, KLHL42, ZNF441, LATS1, STX17, NCOA2, THRB, DZIP3, MSANTD4, ASCC3, RNF150

Transcription factor: LCORL (ligand dependent nuclear receptor corepressor like)
